INSM1 (INSM transcriptional repressor 1)
Homo sapiens, ChEA3 tissue library, prostate

Content: genes co-expressed with the factor in samples of this tissue

Co-expressed genes (300):
DAZ2, DAZ1, DMRTB1, H1-9P, PSD2, HMX2, PIK3R5, MFNG, NOXO1, ATP2A3, POU2F3, SULT4A1, POU2AF2, RSPO4, OLIG1, TMPRSS5, HMX3, OLIG2, LIN28B, HEPACAM2, CENPV, RGS21, IGHV5-78, RP11-529A4.12, USP41P,
SMTNL2, C6orf15, SPIB, TSPAN12, ACTG1P22, CORO2B, PDCL2, IL17RB, MYCN, TUBB2B, RBM38, ACTL8, RP11-330H6.5, TNFSF8, BMX, MATK, ESX1, ISM2, RCOR2, LZTS1, APOBEC1, C7orf33, AVPR2, KCNB2, PLA2G4A,
RGS13, MIR9-1HG, DGKI, CLPSL2, AVIL, HOXA4, OGDHL, SOX2, SERPINF2, COL9A3, IRAG2, HCK, ARHGAP4, OLFM3, HLA-DPB2, NCF4, FADS2B, NMU, GUCA1A, TAMALIN, SH2D6, MYBPC2, TRPM5, DPYSL5, ALOX5,
NRTN, PLD6, REC8, GNG13, CNR1, CCNP, SAP25, TTYH1, NUS1P2, TLX3, DEFA6, DEFA5, PLPP2, HOXC5, DAZ4, MSRB1P1, PPP1R1B, AC000041.10, BIK, ALKAL1, GFI1B, HOXA2, LANCL3, ME3, BPIFB2,
GNAT3, CNPY1, DKK4, OR13A1, LIMD2, ARHGEF19, UBTFL1, SORCS3, ARNT2, LINGO1, UCP2, CRYBB1, HOXC11, DRD5, DRD5P2, HTR3E, DIRAS2, ASCL2, SERPINA11, DRD5P1, DPYSL3, COL2A1, CHAT, PRSS29P, RP11-358N4.3,
PLEKHJ1, AGRP, RP11-345F18.1, CBFA2T3, KCNJ4, TMEM108, FBP1, CTD-2545M3.6, HOXC10, GJB1, UBE2QL1, NKAIN1P1, PLCB2, CH17-13I23.2, BNIP5, TLX1, RASD2, CORO1A, NME4, KRT43P, CNTN6, SCN3A, PDE2A, CPB1, PLA1A,
CLDN10, KCNH2, PHETA2, KCNIP4, XK, TUBA1A, CORO7, MT3, ANKRD13B, RP11-546B8.6, TMSB4Y, CSK, CRB3P1, NOTUM, INTS6L, LOC102724560, RFPL4AP6, ARGLU1, PCBP4, GAS7, ALPK3, RPS4Y1, TSPOAP1, RP11-118B18.3, CEACAM19,
PEX6, CCL25, ACAA2, MMP11, PGAP6, LRRC75B, RP5-1187M17.10, AC006539.2, HSPA2, MT4, ADGRF5, PDE9A, HOXC4, TRIM53AP, PABPN1, KLK12, YWHABP1, B4GALNT4, XXBAC-BPG181M17.5, PATZ1, ALLC, RP11-313C15.2, LRRC56, NEUROG1, RP11-83M16.4,
RP11-1036E20.7, BCRP3, VAV1, OR7E83P, KLK13, SYK, PABPC1L2B, IGSF8, CTD-2224J9.8, VMA22, DACT2, DNAI2, LSM7, CXXC5, ACSS1, CENPUP2, PLPP5, USH1C, RFPL2, TPPP3, FPR3, OPCML, OFD1P10Y, RP11-540B6.2, MEX3A,
F5, RP1-127L4.10, EGLN3, RPL7P16, AGTR1, PGAP3, OFD1P9Y, DLG2, MAP9, C9orf152, DAPL1, RGS11, ABCB9, WDR13, PROX1, EPCAM, TBX10, GGT1, LARGE2, METTL3, CPSF4L, B9D1, CHN2, PRYP3, TMEM45B,
OFD1P12Y, CDK2AP1, KIF26A, PRY2, SOX9, CDY14P, CDY23P, ZNF804A, PRSS3P4, COL9A2, IGLV7-35, MORC1, CTC-458A3.1, MAN2A2, KISS1R, TRGJP2, GPC2, RAB33A, KLK14, EPHB3, RP9P, RPL34P17, CHST2, CPT1B, ATAT1,
SUMO2P19, ELOCP11, ELOCP16, PPP1R12BP1, ARAP3, TAS1R3, KCNH3, CYP3A7, QTRT1, DGKZ, LZTS2, PDE8B, DUS1L, AC018641.7, OLIG3, CXXC1, TGIF2, OVOL3, IGLVIVOR22-1, HAUS1P3, TRAPPC6A, SLIT1, STMN3, RBMY2AP, EIF1AY
